GO term: positive regulation of actin filament bundle assembly
Species: Aspergillus nidulans FGSC A4
Database: Gene Ontology annotations
Description: Any process that activates or increases the frequency, rate or extent of the assembly of actin filament bundles.
Identifier: GO:0032233
Synonyms: up regulation of actin filament bundle formation; up-regulation of actin filament bundle formation; upregulation of actin filament bundle formation
Parent terms: is a regulation of actin filament bundle assembly; is a positive regulation of cellular component biogenesis; is a positive regulation of cytoskeleton organization; is a positive regulation of supramolecular fiber organization
Regulates: positively regulates actin filament bundle assembly
Child terms with annotated genes: positive regulation of formin-nucleated actin cable assembly (2)
Aspect: biological process
Evidence codes: IBA biological aspect of ancestor

Genes annotated directly (1):
- ANIA_07587 (uncharacterized protein): involved in, IBA

Further genes annotated to more specific terms (2):
pfy1 rho3
